Organism: Drosophila melanogaster
Source: FlyEnrichr library GO Biological Process GeneRIF
Set type: genes linked to the term through PubMed papers that mention both

Genes (11):
- Art1 (Arginine methyltransferase 1)
- caz (cabeza)
- Gclc (Glutamate-cysteine ligase catalytic subunit)
- Gnmt (Glycine N-methyltransferase)
- Gr22e (Gustatory receptor 22e)
- Gr33a (Gustatory receptor 33a)
- Hsp27 (Heat shock protein 27)
- nemy (no extended memory)
- Rdl (Resistant to dieldrin)
- Sam-S (S-adenosylmethionine Synthetase)
- Shmt (Serine hydroxymethyl transferase)

Set: glycine metabolic process (GO:0006544)
